hsa-miR-34a-5p (part 6 of 6)
Homo sapiens, DIANA-TarBase v9

Targets supported by HITS-CLIP, PAR-CLIP, RNA-Seq, continued:
- NR4A1 (nuclear receptor subfamily 4 group A member 1)
- PHLDA1 (pleckstrin homology like domain family A member 1)
- MIDN (midnolin)
- B4GALT1 (beta-1,4-galactosyltransferase 1)
- RGS2 (regulator of G protein signaling 2)
- DSEL (dermatan sulfate epimerase like)
- INA (internexin neuronal intermediate filament protein alpha)
- NHSL1 (NHS like 1)
- GPR176 (G protein-coupled receptor 176)
- STK35 (serine/threonine kinase 35)
- STAMBPL1 (STAM binding protein like 1)
- HASPIN (histone H3 associated protein kinase)
- BOLA2-SMG1P6 (BOLA2-SMG1P6 readthrough)
- LSAMP (limbic system associated membrane protein)
- MFSD12 (major facilitator superfamily domain containing 12)
- SENP2 (SUMO specific peptidase 2)
- ETV4 (ETS variant transcription factor 4)
- POC1B-GALNT4 (POC1B-GALNT4 readthrough)
- PRRG1 (proline rich and Gla domain 1)
- LHFPL2 (LHFPL tetraspan subfamily member 2)
- DUSP1 (dual specificity phosphatase 1)
- GREM1 (gremlin 1, DAN family BMP antagonist)
- BNC2 (basonuclin zinc finger protein 2)
- TOX (thymocyte selection associated high mobility group box)
- NEURL1 (neuralized E3 ubiquitin protein ligase 1)
- TGFB2 (transforming growth factor beta 2)
- OXSR1 (oxidative stress responsive kinase 1)
- FAT4 (FAT atypical cadherin 4)
- EEA1 (early endosome antigen 1)
- ITPRIP (inositol 1,4,5-trisphosphate receptor interacting protein)
- UBASH3B (ubiquitin associated and SH3 domain containing B)
- SLC7A2 (solute carrier family 7 member 2)
- TM4SF1 (transmembrane 4 L six family member 1)
- NAA50 (N-alpha-acetyltransferase 50, NatE catalytic subunit)
- ITGA5 (integrin subunit alpha 5)
- PLCB1 (phospholipase C beta 1)
- ARSB (arylsulfatase B)
- ADAMTS15 (ADAM metallopeptidase with thrombospondin type 1 motif 15)
- TINAGL1 (tubulointerstitial nephritis antigen like 1)
- ARL4A (ARF like GTPase 4A)
- ATXN7L3B (ataxin 7 like 3B)
- NEK7 (NIMA related kinase 7)
- ABCC4 (ATP binding cassette subfamily C member 4 (PEL blood group))
- SLC71A1 (solute carrier family 71 member 1)
- EHD2 (EH domain containing 2)
- MICAL2 (microtubule associated monooxygenase, calponin and LIM domain containing 2)
- SLC2A3 (solute carrier family 2 member 3)
- PTGS2 (prostaglandin-endoperoxide synthase 2)
- SLC19A1 (solute carrier family 19 member 1)
- COL1A1 (collagen type I alpha 1 chain)
- SLC4A7 (solute carrier family 4 member 7)
- TMEM43 (transmembrane protein 43)
- IRS1 (insulin receptor substrate 1)
- DGUOK (deoxyguanosine kinase)
- KLF16 (KLF transcription factor 16)
- ZC3H12A (zinc finger CCCH-type containing 12A)
- BDNF (brain derived neurotrophic factor)
- IGF1R (insulin like growth factor 1 receptor)
- INPP1 (inositol polyphosphate-1-phosphatase)
- KCNG1 (potassium voltage-gated channel modifier subfamily G member 1)
- SLC16A1 (solute carrier family 16 member 1)
- ADGRG1 (adhesion G protein-coupled receptor G1)
- IFIT2 (interferon induced protein with tetratricopeptide repeats 2)
- ADIPOR2 (adiponectin receptor 2)
- ZNF787 (zinc finger protein 787)
- EI24 (EI24 autophagy associated transmembrane protein)
- WNT9A (Wnt family member 9A)
- RTL8B (retrotransposon Gag like 8B)
- MALL (mal, T cell differentiation protein like)
- PFKFB4 (6-phosphofructo-2-kinase/fructose-2,6-biphosphatase 4)
- PCDH7 (protocadherin 7)
- CBX2 (chromobox 2)
- TUBB (tubulin beta class I)
- GTF3C6 (general transcription factor IIIC subunit 6)
- ATP2B1 (ATPase plasma membrane Ca2+ transporting 1)
- CKS1B (CDC28 protein kinase regulatory subunit 1B)
- ALCAM (activated leukocyte cell adhesion molecule)
- TTYH3 (tweety family member 3)
- SOCS6 (suppressor of cytokine signaling 6)
- POMK (protein O-mannose kinase)
- NAV2 (neuron navigator 2)
- FOXC1 (forkhead box C1)
- SLC36A1 (solute carrier family 36 member 1)
- CARNMT1 (carnosine N-methyltransferase 1)
- NFATC2 (nuclear factor of activated T cells 2)
- MFN2 (mitofusin 2)
- ATF5 (activating transcription factor 5)
- FST (follistatin)
- SOCS3 (suppressor of cytokine signaling 3)
- GPRC5A (G protein-coupled receptor class C group 5 member A)
- F2RL1 (F2R like trypsin receptor 1)

Targets supported by HITS-CLIP, PAR-CLIP, RNA-Seq, Western Blot, qPCR (1):
- CDH2 (cadherin 2)

Targets supported by HITS-CLIP, PAR-CLIP, RNA-Seq, pSILAC (4):
- DDX21 (DExD-box helicase 21)
- ITGA6 (integrin subunit alpha 6)
- STRAP (serine/threonine kinase receptor associated protein)
- TES (testin LIM domain protein)

Targets supported by HITS-CLIP, PAR-CLIP, RNA-Seq, qCLASH (4):
CAV1, HCFC1, TGFBR2, FOS

Targets supported by HITS-CLIP, PAR-CLIP, pSILAC (42):
KIF2C, H1-10, H1-3, TBL3, ESYT2, MCM7, RSU1, ARF6, SMARCA4, H2AC21, H3C10, H2AC14, TTLL12, TOMM40, GEMIN5, TNPO3, H2AC13, DCTPP1, H2AC17, MRPS26, RBM12, MCMBP, H3C15, H3C14, POP1,
H4C11, H2AC11, MRE11, DDX24, HIBADH, TFRC, NELFCD, POLD1, DDX56, AKR7A2, H2BC21, CCNL1, PPP6R3, H2BC8, H2BC1, CYP51A1, H2AC25

Targets supported by HITS-CLIP, PAR-CLIP, qCLASH (52):
- AP3D1 (adaptor related protein complex 3 subunit delta 1)
- BICD2 (BICD cargo adaptor 2)
- CFDP1 (chromatin remodeling protein CFDP1)
- COPS3 (COP9 signalosome subunit 3)
- CTSA (cathepsin A)
- DDX17 (DEAD-box helicase 17)
- DSG2 (desmoglein 2)
- DUSP6 (dual specificity phosphatase 6)
- EAF1 (ELL associated factor 1)
- EHHADH (enoyl-CoA hydratase and 3-hydroxyacyl CoA dehydrogenase)
- EWSR1 (EWS RNA binding protein 1)
- GSK3B (glycogen synthase kinase 3 beta)
- HBEGF (heparin binding EGF like growth factor)
- HELZ2 (helicase with zinc finger 2)
- HIF1A (hypoxia inducible factor 1 subunit alpha)
- HM13 (histocompatibility minor 13)
- IGF2R (insulin like growth factor 2 receptor)
- IGFBP6 (insulin like growth factor binding protein 6)
- JPT2 (Jupiter microtubule associated homolog 2)
- KMT2D (lysine methyltransferase 2D)
- LIMD2 (LIM domain containing 2)
- LRRK1 (leucine rich repeat kinase 1)
- MT-ATP6 (mitochondrially encoded ATP synthase 6)
- MT-CO1 (mitochondrially encoded cytochrome c oxidase I)
- MT-CO2 (mitochondrially encoded cytochrome c oxidase II)
- MT-CO3 (mitochondrially encoded cytochrome c oxidase III)
- MT-ND1 (mitochondrially encoded NADH dehydrogenase 1)
- MT-ND2 (mitochondrially encoded NADH dehydrogenase 2)
- MT-ND4 (mitochondrially encoded NADH dehydrogenase 4)
- MT-ND4L (mitochondrially encoded NADH 4L dehydrogenase)
- MT-ND5 (mitochondrially encoded NADH dehydrogenase 5)
- NR2F1 (nuclear receptor subfamily 2 group F member 1)
- NUAK2 (NUAK family kinase 2)
- NUFIP2 (nuclear FMR1 interacting protein 2)
- PITPNA (phosphatidylinositol transfer protein alpha)
- PITPNM1 (phosphatidylinositol transfer protein membrane associated 1)
- PPM1G (protein phosphatase, Mg2+/Mn2+ dependent 1G)
- PPP4R3A (protein phosphatase 4 regulatory subunit 3A)
- RAN (RAN, member RAS oncogene family)
- RPS18 (ribosomal protein S18)
- RPS2 (ribosomal protein S2)
- RPS23 (ribosomal protein S23)
- SASH1 (SAM and SH3 domain containing 1)
- SLC35B1 (solute carrier family 35 member B1)
- ST13 (ST13 Hsp70 interacting protein)
- TRAPPC8 (trafficking protein particle complex subunit 8)
- TUBA1B (tubulin alpha 1b)
- TULP4 (TUB like protein 4)
- WDR77 (WD repeat domain 77)
- YOD1 (YOD1 deubiquitinase)
- ZCCHC14 (zinc finger CCHC-type containing 14)
- ZFP36L2 (ZFP36 like 2 zinc finger CCCH-type)

Targets supported by HITS-CLIP, RNA-Seq (55):
CRIP2 BMAL1 FOXC2 KCNH1 EPHA5 ITGA11 IL7R SBDS BMP6 ATAD1 NR4A3 KCTD16 PRR5L ARSJ VEGFC ADGRD1 SHISAL1 UCN2 IGFBP3 ADRA2A LYPD1 TLL1 HTRA3 PDE10A RIGI
FLRT2 SEMA3D ADAMTS1 HAS2 SCHIP1 EPHA3 MYPN CPM ANTXR2 RSPO3 MYOCD STAC2 FGFBP3 SLC12A2 DNAJC25-GNG10 P3H2 PNPO TLR4 BMERB1 STAC CCN5 EDN1 FOSB DCLK1 SSTR1
NRP2 FSTL4 ADAM12 HHIP GLIPR1

Targets supported by HITS-CLIP, RNA-Seq, qCLASH (1):
LRIG1

Targets supported by HITS-CLIP, pSILAC (12):
- H2AC8 (H2A clustered histone 8)
- H4C16 (H4 histone 16)
- S100A2 (S100 calcium binding protein A2)
- NSUN5 (NOP2/Sun RNA methyltransferase 5)
- H3C13 (H3 clustered histone 13)
- H2AJ (H2A.J histone)
- H1-5 (H1.5 linker histone, cluster member)
- H1-1 (H1.1 linker histone, cluster member)
- H2AC1 (H2A clustered histone 1)
- DUT (deoxyuridine triphosphatase)
- PUS7 (pseudouridine synthase 7)
- OGFOD1 (2-oxoglutarate and iron dependent oxygenase domain containing 1)

Targets supported by HITS-CLIP, qCLASH (3):
ABCC2, MTURN, OSTF1

Targets supported by HITS-CLIP, qPCR (1):
MMP9

Targets supported by Luciferase Reporter Assay (2):
- MAGEA12 (MAGE family member A12)
- MAGEA6 (MAGE family member A6)

Targets supported by Luciferase Reporter Assay, PAR-CLIP (1):
MAGEA3

Targets supported by Luciferase Reporter Assay, Western Blot, pSILAC, qPCR (1):
- ZAP70 (zeta chain of T cell receptor associated protein kinase 70)

Targets supported by Microarrays (130):
- AADAC (arylacetamide deacetylase)
- ADPRM (ADP-ribose/CDP-alcohol diphosphatase, manganese dependent)
- AGPS-DT (AGPS divergent transcript)
- AHSA2P (activator of HSP90 ATPase homolog 2, pseudogene)
- AMACR (alpha-methylacyl-CoA racemase)
- AMPD3 (adenosine monophosphate deaminase 3)
- ANGPTL8 (angiopoietin like 8)
- APOC1 (apolipoprotein C1)
- ASB4 (ankyrin repeat and SOCS box containing 4)
- B4GALT4 (beta-1,4-galactosyltransferase 4)
- BEAN1 (brain expressed associated with NEDD4 1)
- C4orf36 (chromosome 4 open reading frame 36)
- C6orf141 (chromosome 6 open reading frame 141)
- CCDC14 (coiled-coil domain containing 14)
- CCL20 (C-C motif chemokine ligand 20)
- CCZ1B (CCZ1B vacuolar protein trafficking and biogenesis associated)
- CD3D (CD3 delta subunit of T-cell receptor complex)
- CDCA7 (cell division cycle associated 7)
- CDH26 (cadherin 26)
- CENPA (centromere protein A)
- CFAP20DC (CFAP20 domain containing)
- CFAP70 (cilia and flagella associated protein 70)
- CFAP96 (cilia and flagella associated protein 96)
- CFC1B (cryptic, EGF-CFC family member 1B)
- CFHR2 (complement factor H related 2)
- CHIC2 (cysteine rich hydrophobic domain 2)
- CHKB (choline kinase beta)
- CIMIP2C (ciliary microtubule inner protein 2C)
- CIRSR (corepressor of RBPJ and splicing regulator)
- CLEC4M (C-type lectin domain family 4 member M)
- CLGN (calmegin)
- COL13A1 (collagen type XIII alpha 1 chain)
- COLEC11 (collectin subfamily member 11)
- CTCFL (CCCTC-binding factor like)
- DIPK1A (divergent protein kinase domain 1A)
- DMGDH (dimethylglycine dehydrogenase)
- DONSON (DNA replication fork stabilization factor DONSON)
- DPEP3 (dipeptidase 3)
- EID2 (EP300 interacting inhibitor of differentiation 2)
- ENTHD1 (ENTH domain containing 1)
- EQTN (equatorin)
- FGF19 (fibroblast growth factor 19)
- FRG1 (FSHD region gene 1)
- FTH1 (ferritin heavy chain 1)
- FXYD4 (FXYD domain containing ion transport regulator 4)
- GADD45B (growth arrest and DNA damage inducible beta)
- GCH1 (GTP cyclohydrolase 1)
- GKN2 (gastrokine 2)
- GOLGA8N (golgin A8 family member N)
- GOLT1A (golgi transport 1A)
- GPX6 (glutathione peroxidase 6)
- HS3ST3A1 (heparan sulfate-glucosamine 3-sulfotransferase 3A1)
- IFT25 (intraflagellar transport 25)
- IL10RB (interleukin 10 receptor subunit beta)
- IL15RA (interleukin 15 receptor subunit alpha)
- IL20RB (interleukin 20 receptor subunit beta)
- INHBE (inhibin subunit beta E)
- ITFG2 (integrin alpha FG-GAP repeat containing 2)
- KRCC1 (lysine rich coiled-coil 1)
- KRTAP4-6 (keratin associated protein 4-6)
- LEAP2 (liver enriched antimicrobial peptide 2)
- LETM2 (leucine zipper and EF-hand containing transmembrane protein 2)
- LILRA1 (leukocyte immunoglobulin like receptor A1)
- LINC00472 (long independently transcribed non-coding RNA 472)
- LINC00937 (long independently transcribed non-coding RNA 937)
- LINC01098 (long independently transcribed non-coding RNA 1098)
- LINC03126 (long independently transcribed non-coding RNA 3126)
- MITD1 (microtubule interacting and trafficking domain containing 1)
- MMP10 (matrix metallopeptidase 10)
- MND1 (meiotic nuclear divisions 1)
- MRNIP-DT (MRNIP divergent transcript)
- MT1H (metallothionein 1H)
- MT1X (metallothionein 1X)
- MTTP (microsomal triglyceride transfer protein)
- MYBPC2 (myosin binding protein C2)
- NBEAP2 (neurobeachin pseudogene 2)
- NXPE1 (neurexophilin and PC-esterase domain family member 1)
- OPN3 (opsin 3)
- OR10H1 (olfactory receptor family 10 subfamily H member 1)
- OR4Q3 (olfactory receptor family 4 subfamily Q member 3)
- OTX2 (orthodenticle homeobox 2)
- PDGFRL (platelet derived growth factor receptor like)
- PIGC (phosphatidylinositol glycan anchor biosynthesis class C)
- PIGF (phosphatidylinositol glycan anchor biosynthesis class F)
- PLA2G7 (phospholipase A2 group VII)
- POLR3GL (RNA polymerase III subunit GL)
- PPCS (phosphopantothenoylcysteine synthetase)
- PPIL6 (peptidylprolyl isomerase like 6)
- PRAC1 (PRAC1 small nuclear protein)
- PROSER2 (proline and serine rich 2)
- PSORS1C1 (psoriasis susceptibility 1 candidate 1)
- PXT1 (peroxisomal testis enriched protein 1)
- RAB27A (RAB27A, member RAS oncogene family)
- RAB38 (RAB38, member RAS oncogene family)
- RAB40A (RAB40A, member RAS oncogene family)
- SACK1E (scaffolding CK1 anchoring protein E)
- SAT2 (spermidine/spermine N1-acetyltransferase family member 2)
- SCAND3 (SCAN domain containing 3)
- SERPINA5 (serpin family A member 5)
- SFRP4 (secreted frizzled related protein 4)
- SH2D1A (SH2 domain containing 1A)
- SH3BGR (SH3 domain binding glutamate rich protein)
- SHC2 (SHC adaptor protein 2)
- SKIC3 (SKI3 subunit of superkiller complex)
- SNHG32 (small nucleolar RNA host gene 32)
- SPAG4 (sperm associated antigen 4)
- ST3GAL4 (ST3 beta-galactoside alpha-2,3-sialyltransferase 4)
- STMN1 (stathmin 1)
- STRIP1 (striatin interacting protein 1)
- TAAR8 (trace amine associated receptor 8)
- TAS2R10 (taste 2 receptor member 10)
- TCEAL4 (transcription elongation factor A like 4)
- TEX19 (testis expressed 19)
- TMEM125 (transmembrane protein 125)
- TMEM182 (transmembrane protein 182)
- TMEM229A (transmembrane protein 229A)
- TMEM61 (transmembrane protein 61)
- TNFRSF8 (TNF receptor superfamily member 8)
- TRIM13 (tripartite motif containing 13)
- TRIM6 (tripartite motif containing 6)
- TSHB (thyroid stimulating hormone subunit beta)
- TSPAN31 (tetraspanin 31)
- WFDC3 (WAP four-disulfide core domain 3)
- WNT5B (Wnt family member 5B)
- ZFYVE19 (zinc finger FYVE-type containing 19)
- ZMYND12 (zinc finger MYND-type containing 12)
- ZNF23 (zinc finger protein 23)
- ZNF311 (zinc finger protein 311)
- ZNF658 (zinc finger protein 658)
- ZSWIM7 (zinc finger SWIM-type containing 7)

Targets supported by Microarrays, PAR-CLIP (62):
- ZNF395 (zinc finger protein 395)
- FOXF1 (forkhead box F1)
- SLC39A7 (solute carrier family 39 member 7)
- MAFF (MAF bZIP transcription factor F)
- VSIG10L (V-set and immunoglobulin domain containing 10 like)
- XRCC3 (X-ray repair cross complementing 3)
- NMU (neuromedin U)
- ZPR1 (ZPR1 zinc finger)
- TBC1D8 (TBC1 domain family member 8)
- IFT20 (intraflagellar transport 20)
- ABITRAM (actin binding transcription modulator)
- SSR1 (signal sequence receptor subunit 1)
- IAH1 (isoamyl acetate hydrolyzing esterase 1 (putative))
- ZNF785 (zinc finger protein 785)
- TLR1 (toll like receptor 1)
- RBL2 (RB transcriptional corepressor like 2)
- RTN4R (reticulon 4 receptor)
- FANCG (FA complementation group G)
- NUF2 (NUF2 component of NDC80 kinetochore complex)
- LIPH (lipase H)
- CLDN12 (claudin 12)
- DNAJC9 (DnaJ heat shock protein family (Hsp40) member C9)
- PCLAF (PCNA clamp associated factor)
- TMEM123 (transmembrane protein 123)
- RAD51AP1 (RAD51 associated protein 1)
- GEM (GTP binding protein overexpressed in skeletal muscle)
- CEBPZOS (CEBPZ opposite strand)
- ELOVL3 (ELOVL fatty acid elongase 3)
- POLD4 (DNA polymerase delta 4, accessory subunit)
- HSBP1 (heat shock factor binding protein 1)
- DNASE2 (deoxyribonuclease 2, lysosomal)
- KIF15 (kinesin family member 15)
- ZNF354A (zinc finger protein 354A)
- FAM218A (family with sequence similarity 218 member A)
- RFC3 (replication factor C subunit 3)
- CLDN23 (claudin 23)
- KMT2E (lysine methyltransferase 2E (inactive))
- CDKN1B (cyclin dependent kinase inhibitor 1B)
- BSPRY (B-box and SPRY domain containing)
- CAV2 (caveolin 2)
- RPP30 (ribonuclease P/MRP subunit p30)
- CCDC150 (coiled-coil domain containing 150)
- C19orf48P (chromosome 19 open reading frame 48, pseudogene)
- TMEM192 (transmembrane protein 192)
- SPC24 (SPC24 component of NDC80 kinetochore complex)
- BCCIP (BRCA2 and CDKN1A interacting protein)
- HOXB9 (homeobox B9)
- PLEKHO1 (pleckstrin homology domain containing O1)
- CDKN2B (cyclin dependent kinase inhibitor 2B)
- NOG (noggin)
- PFDN2 (prefoldin subunit 2)
- MAGEB1 (MAGE family member B1)
- BBOF1 (basal body orientation factor 1)
- HLA-G (major histocompatibility complex, class I, G)
- KLHDC7B (kelch domain containing 7B)
- TMEM42 (transmembrane protein 42)
- PHOX2B (paired like homeobox 2B)
- GCNT3 (glucosaminyl (N-acetyl) transferase 3, mucin type)
- PLPP3 (phospholipid phosphatase 3)
- BEX2 (brain expressed X-linked 2)
- MACC1 (MET transcriptional regulator MACC1)
- ITGA3 (integrin subunit alpha 3)

Targets supported by Microarrays, PAR-CLIP, RNA-Seq (7):
CDCA5, GJB3, GLRX5, LRRC8C, PMF1, TPRN, ZFAND2A

Targets supported by Microarrays, RNA-Seq (2):
- PRELID2 (PRELI domain containing 2)
- PTHLH (parathyroid hormone like hormone)

Targets supported by PAR-CLIP (936):
CD70, MYO15A, APOBEC3A, PXYLP1, ZNF726, BCL7C, JMJD6, COL9A3, MVB12A, TMEM225, TP53RK, GRIN3B, AP1S3, LAT2, COMMD7, IQCB1, CLEC17A, ZNF136, EVX2, CLCA1, TUBA4B, HOXC6, FKRP, DNAI7, CA5B,
EOLA1, BTN3A1, CNMD, C13orf42, ARHGEF2, TFPT, ADAM2, SDF2, USP50, PARP11, DPH5, CNTRL, AIM2, LHX9, PUSL1, KLHL14, TSC22D4, GPR84, ZNF676, SERPINE3, LSM1, MTPAP, C2orf81, PRPSAP1, HVCN1,
SECTM1, HIPK4, INHBA, KPNA2, GCA, DPP7, COL9A2, ANKRD16, ZNF28, ZNF616, DPH6, C4orf50, RNF111, BRI3, CAPN10, NPRL2, NMB, H2AZ1, PRR18, LDOC1, MRPL49, CCDC32, C1R, NMUR2, CRIPTO,
ALYREF, AQP3, LYPD4, ASB11, PPM1B, ALDH1A2, RPRD1B, LYRM2, ZNF534, COL17A1, UTF1, YARS2, LDHB, IL2RG, ATP5MC2, RCOR2, SMYD2, MCOLN3, TMEM184C, USH1G, GFRA3, MRPL11, THOC3, ALOXE3, EMX2,
UQCRQ, PRSS53, CEACAM19, ZNF239, CYTIP, VMO1, PPIE, PRAME, GFI1, SLC2A14, TRIM42, TDRP, IFITM3, ZNF160, TTLL8, NUDCD2, HMGCR, TP53I3, NAA20, DOK1, SPEM1, ACAA1, SLC25A34, SUMO3, EGR2,
MYH13, TATDN1, AREL1, MAX, ANTKMT, LINC03040, FOXA3, OR2T8, HPS4, PSMG3, CCDC9B, MICALL2, NUDCD1, LINC02693, FCRLA, LTA, ADAMTS10, GCNT1, FRMD4B, CD226, TTI2, TMEM186, OTUD4, LITAFD, GZMH,
RNASEK-C17orf49, IMPDH2, TACR3, WNT16, ATG16L2, VPS51, HS6ST1, GRPR, IRF6, TYW2, FOXO4, TRPM3, KRTAP5-9, URGCP, NDUFS2, PIK3C2A, NR5A1, EIF2AK2, MGAT2, CYC1, ISM2, ZC2HC1C, RPS11, KRT86, SLC15A3,
ZNF98, COL28A1, BOD1L2, HEPHL1, ZNF614, SIGMAR1, DUOXA2, RPS4X, TEX51, BNIP1, NFKBIL1, HSPA5, PDP2, ANKEF1, CADM1, ZFP62, ZP3, RPS24, PLEKHD1, CDC42EP3, NABP2, WDR82, PDCD1LG2, HSFX1, FCHSD1,
TH, CLEC18A, KCTD19, MDFI, RGPD2, RTP4, TAF9, NUP42, DLX4, PRKAG3, CYYR1, RPL41, ZNF627, CD180, ZNF227, MIB2, DAB2, ZNF454, DGKQ, THAP5, KIAA1328, TMEM230, ABO, PRIMPOL, NUCLEOLIN,
LCK, PLXDC1, XRCC4, MOB2, PALM2, MOS, NEU3, ANKRD42, MARK4, OVGP1, MFAP3, CD48, ITGAM, SERTAD2, SARM1, DGCR6, TMEM88, MIIP, CASP8, SMIM32, PCTP, PRPF40B, KIFC3, SLCO2B1, CASP7,
TNNT1, KCNJ16, GSTO1, SLC7A6OS, ZNF765, KRABD2, CCDC28B, TDRD12, COX7A2L, CMC2, SPON2, COQ10A, LINGO1, CD86, MPL, BNIPL, CHPF2, IQANK1, OAS1, CCDC107, MS4A1, LIN28B, GATM, RPL27A, FPGT,
S1PR1, MYEOV, ATG9B, NLRP5, FAXDC2, PLD4, IMMP1L, UEVLD, GCHFR, ANKRD13B, TRAF3IP3, RNF128, C13orf46, IRF1, CCDC90B, AAAS, LRATD1, ZNF394, P2RY8, ATP13A3, CNGB1, TRAPPC2L, ALX1, CREBZF, C4orf54,
LRIF1, AAR2, FOXL2NB, DDTL, HINT1, CUL9, JMJD8, NPFFR1, ZNF484, TPO, KCNK5, POU2AF1, TLR10, SMIM12, ACP1, SHROOM1, TNFSF12, TLR9, C2orf69, ZNF221, PPP1R16A, LCT, FAM53C, APOBEC3D, CNIH4,
C15orf40, ZNF584, NPIPB5, MYLK3, TEX22, PTPN2, COMMD6, TRIM72, ZNF695, HLA-DQA1, S100P, DNAJB4, C14orf93, MRPL18, AC253536.7, PIDD1, IZUMO1R, AHR, C4A, TOMM5, RNASEK, SLC10A1, ARHGEF16, HDDC3, ZFP90,
SNX31, SSC5D, NLRP4, PIK3R6, THBS4, MESP1, ADAM20, HOXC5, MAP4K1, RGPD4, CRK, TPGS1, PAX1, CCDC106, PAIP1, LRRC75A, BRF1, RPL3, SLC35D4, RAB15, FXR1, AZIN1, ENSG00000255730, CR2, TECR,
TRAF1, ITGB1, KCNG2, ZNF391, JRK, IRAG2, COX4I1, KLHL21, GTSF1, RAB11FIP5, TNRC6A, POU3F1, MFSD1, CFAP45, PECR, ULBP3, FDXR, PLEKHN1, MARVELD3, EMC3, CYS1, CHRD, CHFR, STAG2, RABGEF1,
AIFM2, STK17A, GRXCR2, ZNF417, ZNF37A, AL590132.1, FAT2, CCR7, PARP1, FYB2, CYP2C18, FAS, LUC7L2, GDI2, POR, MTHFS, CROCC, LRRC37A, ZNF429, CDK2AP2, CD200R1, IWS1, TRIM64, HOMER2, TUBB2B,
CYP24A1, PABIR3, ZNF700, SNRK, HCFC1R1, ZNF682, HIST2H2AA4, NEBL, ENSG00000204422, GPAM, ROS1, CIDEB, CHRNA10, TIPE1, CEACAM1, PI3, GPR65, OR1R1, CCL22, ZBED5, STAT2, DSE, THAP6, ATXN7-1, BLCAP,
SETD7, RMI2, PAX2, RBBP8, HSF5, THPO, NGFR, LGI3, CDR2, VSX1, KDELR2, KCNQ4, HOOK2, IRF5, CES3, SNRPD1, BLOC1S6, ENSG00000285382, INAVA, METTL25B, EXOC7, CYSTM1, SKOR1, KCNS3, ELMO2,
CEP63, DPM1, HLX, IPO4, RHBDL3, CHAMP1, PCDH10, ALLC, NT5C3B, CACTIN, VWA3B, MAPK11, ADPRHL1, C20orf96, MS4A15, UTP3, TUBA1C, DDX60L, CHRNB3, ALOX12, NCSTN, RASSF10, CTAGE1, ELMOD3, MTMR1,
PHEX, ZCCHC9, MGST1, ZNF761, KCNC3, OR2I1, INPP5E, DDX27, PARD6G, SPATA4, AOC3, ART1, PPM1N, NDUFAF1, TRADD, TMEM39B, LGI4, CPXM1, BTLA, EXOSC8, TAL1, TBX19, HSD17B1, YIPF7, KCNV2,
BTN3A2, FAM13A, ENSA, TNFRSF18, ODAPH, NAA40, NIM1K, SH2D4B, ICOSLG, UTP4, BATF3, ZMYND10, ITPA, TSPAN2, DSC3, CCR6, KCTD14, PIERCE1, HMX3, HOXB4, C3orf18, OR52I1, PTPRS, TZMP1, APOBEC3G,
CMTM8, UMODL1, AK2, QTRT2, WFDC1, ANAPC5, ZNF217, KCNJ5-AS1, EPS8L2, SLAMF1, ZP4, TNFSF14, TMEM64, LEFTY2, MLX, GPR174, WDR97, MACROH2A2, STOX2, WDR12, TCEANC2, RPL18, RCE1, AMMECR1, ANKRD53,
MYH4, C11orf58, TNFRSF13B, BRAT1, RSAD2, ITGB3BP, ZNF470, PNKD, RPL31, DAPP1, NR0B1, DNAJC1, CIMAP1D, MAL2, RPL30, PPP1CA, TMEM44, CD80, RARS2, HAND2, CCDC43, UNCX, SMARCE1, SH2D3A, HIST1H3C,
C1orf52, RPL22, ZNF589, DEFB104A, IL4I1, SLC60A2, TMEM138, ZBED10P, ADRA2B, NAP1L3, DOC2A, RPS12, NFKBIA, TMEM102, IL36RN, CFAP77, TTC31, HDDC2, BORCS6, NDUFAF8, GCLC, ZNF577, HDGF, LEFTY1, NIPAL1,
SEC11C, PISD, ADGRG5, MSMP, GRIP1, ZNF730, PDP1, CTNNA1, LSMEM1, RASGEF1A, APBA3, ZNF33B, ARL14EPL, CAST, HACD4, TPRKB, TUBB6, ALPI, HAUS3, CALB1, SDHD, TBX15, ENSG00000258311, PLA2G2D, TACO1,
ZNF772, C1orf174, SYT6, TAF7, SYS1, HSPB8, ZNF771, ZNF852, PIWIL1, ARL14EP, TSEN54, GCSAM, AKAP17A, ERCC2, COA8, ZNF117, TUSC2, NDUFA2, ZNF850, GPR20, PSMG4, R3HCC1, MS4A7, MYH15, CD74,
GCC1, CCDC77, SEC14L4, STAG3, USP39, RABEP2, ZNF816, ADAMTS13, OR51B4, NIP7, TMEM132E, MAGEC1, SSC4D, ERVMER34-1, MCOLN2, ULK3, WDFY4, HGFAC, RPLP2, FOXE3, RELL2, GSDMB, DNAJC5G, B3GNT5, HNRNPU,
AIRE, NOL12, ZNF717, ALG11, BORCS8, TTC8, PDCD1, LRRC56, DUS3L, CHURC1, PLCXD2, CCR3, DCXR, LSM3, TTC7A, GSTP1, CYB5A, CLTA, NKX1-2, MIX23, ZFP30, ADORA2A, TMEM134, C12orf75, CAPN13,
C5orf46, PRPF18, C11orf52, ZNF277, H2BC7, ATP5F1C, RHEX, CD72, ADAMTS18, ZNF718, TENT5A, NKX2-8, MTCP1, MTHFD2L, ELP6, NDE1, POLR1D, NDUFS7, TG, ZNF197, NOMO2, C3orf52, MIB1, EIF2D, PIK3CD,
HABP2, ACP5, PMP22, RAB11A, SEPSECS, GOT1L1, ADPRH, ZFP92, PGBD4, KLC4, OR2A14, KRTAP4-12, TMEM70, TMPRSS2, HTRA2, RB1, FOXP3, SCN4A, PIK3R5, ANAPC1, ALKBH2, SSPN, MUC4, DNAAF3, LPAR6,
C4orf33, CCDC69, TMEM35B, COMMD4, METTL13, WDR72, DHX58, EIF2B5, UTP23, PGCKA1, HTATIP2, NUP37, INKA2, BMX, CFAP221, CKAP4, UBB, RAD18, SVIP, EPSTI1, HYDIN, SSR4, PRSS56, NEDD8, LRRC37A2,
MSC, KRT35, OSCP1, KLF13, AL035425.2, DNAJC16, LIMD1, TMA7, PARP10, IST1, FBL, APOBEC3F, TRIM52, GRTP1, ZNF518A, ZNF880, RNF138, PHACTR2, CYP27C1, MTMR14, APOBEC3B, OR2A2, ZNF561, SSBP4, TAS1R2,
SPTBN5, CLCC1, ERI1, HOXB6, ADAMTS20, EBNA1BP2, DMAC1, PDIK1L, NDUFS3, DEXI, ACBD5, RAB44, RGS14, CSH1, TTC24, MSANTD4, RRP1, ANXA4, ING5, ZNF48, SMAGP, CPLANE2, LILRA4, SH3YL1, ZNF346,
SOX21, CLEC2B, PTCD1, TTC5, MIS18A, SSPOP, SFTPC, OSR1, STX4, SETD4, RHOH, PTPN22, TLL2, SAMD5, CASR, NBPF10, NIBAN3, BASP1, TMEM234, FZD7, RXFP1, TMEM258, POLA2, ARHGAP4, TPM2,
ZNF544, NAF1, TEKT4, ZNF525, DRD4, MUS81, ALX3, ABCF3, LMAN2, RAB11FIP3, SP6, TPMT, HIST1H3B, DVL2, GABRQ, TMEM41A, HK3, MYO1G, DLX2, BCL3, ZNF320, GABRR1, WNK4, PDCL, EBF2,
MADCAM1, UBC, UFC1, MBD4, KCNMB3, FAM174B, CBFB, HOXA9, AP3B2, RASSF6, ZNF621, PSENEN, TEX9, GARIN5B, GPR132, VOPP1, GNPDA2, GPR15, ZNF91, CBX8, GDF5-AS1, ZNF490, PRR14, SLC25A26, GPX5,
GAL3ST1, PRCC, SHOC1, MYH1, MRPL54, TMEM17, IL1B, FIGN, JCHAIN, TMBIM6, ASTL

Targets supported by PAR-CLIP, RNA-Seq (15):
CLDN4 DYRK3 IFI44L KCNJ12 KCTD2 MCAM NOPCHAP1 OASL PAFAH1B2 RASSF8 RTN4 SEMA3A SPOCD1 TBC1D5 ZBTB38

Targets supported by PAR-CLIP, pSILAC (4):
H3-3B, H3C12, DRG1, PRIM1

Targets supported by RNA-Seq (14):
AK4P3 EVA1C DMBT1 MAFA LGR5 PID1 RWDD4 FOXL1 EPGN IFIT3 RASSF9 IL11 P4HA3 CARD9

Targets supported by pSILAC (6):
- AKR7L (aldo-keto reductase family 7 like (gene/pseudogene))
- CRYAA (crystallin alpha A)
- H2AC20 (H2A clustered histone 20)
- H3-3A (H3.3 histone A)
- H3-4 (H3.4 histone, cluster member)
- H3P16 (H3 histone pseudogene 16)

Targets supported by qPCR (1):
HOTAIR
